Fam49a
Mus musculus, miEAA, miRTarBase mature

microRNAs (6):
mmu-miR-297b-5p, mmu-miR-297c-5p, mmu-miR-3108-5p, mmu-miR-30e-5p, mmu-miR-297a-5p, mmu-miR-692
